Carbon-carbon ligases (CCLIG)
Drosophila melanogaster, FlyBase gene groups

Identifier: FBgg0000813
Parent terms: subgroup of Ligases (LIG)
Child terms with annotated genes: Pyruvate carboxylases (PCB) (1); Coa carboxylases (CCB) (3)

Pyruvate carboxylases (PCB) (1):
PCB

Coa carboxylases (CCB) (3):
ACC, Mccc1, Mccc2
